Organism: Xenopus tropicalis
Source: Gene Ontology annotations
Aspect: biological process
Evidence codes: IBA biological aspect of ancestor; IEA electronic annotation; ISS sequence or structural similarity

Genes annotated directly (2):
- cenpi (centromere protein I): acts upstream of or within, IEA | involved in, IBA
- nsl1 (NSL1, MIS12 kinetochore complex component): acts upstream of or within, IEA

Genes annotated directly: acts upstream of or within, ISS (4):
- klhl22 (kelch like family member 22)
- ran (RAN, member RAS oncogene family)
- ska1 (spindle and kinetochore associated complex subunit 1)
- ska3 (spindle and kinetochore associated complex subunit 3)

Genes annotated directly: involved in, IBA (8):
- cdca8 (cell division cycle associated 8)
- cdca9 (cell division cycle associated 9)
- cenpk (centromere protein K)
- knstrn (kinetochore localized astrin (SPAG5) binding protein)
- kntc1 (kinetochore associated 1)
- mis12 (MIS12 kinetochore complex component)
- ncapg2 (non-SMC condensin II complex subunit G2)
- tubg1 (tubulin gamma 1)

Further genes annotated to more specific terms (44):
ndc80, smc4, TGas113e22.1, seh1l, champ1, abraxas2, kif3b, ccnb1, aurkb, cenpc, racgap1, cul3, ncaph2, racgap1.2, clasp1, ncapg, akap8l, ncapd3, tpx2, spice1, kif11, ccnb1.2, map10, kif23, mapre1,
ankrd53, arhgef10, spdl1, kif20b, bccip, ncaph, akap8, ncapd2, prc1, tex14, znf207, nusap1, phf13, map9, prc1.2, abraxas1, mad1l1, mzt1, eml4

GO term: mitotic sister chromatid segregation
The cell cycle process in which replicated homologous chromosomes are organized and then physically separated and apportioned to two sets during the mitotic cell cycle. Each replicated chromosome, composed of two sister chromatids, aligns at the cell equator, paired with its homologous partner. One homolog of each morphologic type goes into each of the resulting chromosome sets.
Identifier: GO:0000070
Synonyms: mitotic chromosome segregation
Parent terms: is a sister chromatid segregation; is a mitotic cell cycle process; part of mitotic nuclear division
Child terms with annotated genes: mitotic spindle elongation (7); mitotic chromosome condensation (9); mitotic metaphase chromosome alignment (16); mitotic sister chromatid separation (2); mitotic spindle assembly (20)
